R-306465
Homo sapiens, Probes & Drugs

Targets (11):
- HDAC1 (histone deacetylase 1): biochemical pActivity 8.6
- HDAC10 (histone deacetylase 10): biochemical pActivity 8.37
- HDAC11 (histone deacetylase 11): biochemical pActivity 8.68
- HDAC2 (histone deacetylase 2): biochemical pActivity 8.05
- HDAC3 (histone deacetylase 3): biochemical pActivity 8.05
- HDAC4 (histone deacetylase 4): biochemical pActivity 8.34
- HDAC5 (histone deacetylase 5): biochemical pActivity 8.15
- HDAC6 (histone deacetylase 6): biochemical pActivity 6.08
- HDAC7 (histone deacetylase 7): biochemical pActivity 7.34
- HDAC8 (histone deacetylase 8): biochemical pActivity 7.6
- HDAC9 (histone deacetylase 9): biochemical pActivity 7.55
